chromatin assembly (GO:0031497)
Caenorhabditis elegans, WormEnrichr library GO Biological Process AutoRIF Predicted zscore

Set type: genes predicted for the term from their co-expression with genes already linked to it

Genes (200):
nop-1, mes-1, unc-71, dpy-28, ergo-1, fzy-1, C50F2.2, set-24, ced-9, mcm-10, chk-1, F10E9.3, gon-4, bub-3, mip-2, T24D1.2, klp-19, C41D11.3, sumv-1, prp-8, apr-1, npp-3, rif-1.1, panl-3, lin-65,
act-2, npp-8, sna-2, nasp-2, cyb-1, spr-5, dcap-2, snpc-4, mei-1, aap-1, skp-1, sup-17, pola-1, C49F5.6, ztf-8, pqn-59, smc-4, tag-266, mcm-7, tbp-1, cfp-1, orc-4, ints-7, drsh-1, xpo-1,
hcp-6, F12F6.1, F41G3.6, apc-1, tam-1, scc-3, zen-4, rae-1, hcf-1, rad-51, mre-11, eri-1, smgl-2, meg-2, set-21, jhdm-1, gei-6, ulp-2, rnr-1, nyn-2, W03C9.2, hrpf-2, emb-5, capg-1, F23D12.2,
cdl-1, T20F5.6, ced-4, swsn-2.2, mrg-1, ani-1, spt-16, swsn-4, cyk-4, T07F8.4, hira-1, mcm-3, Y119C1A.1, bmk-1, sftb-1, tba-1, efl-1, cdk-1, phf-10, jmjd-2, lin-35, swsn-7, sgo-1, dsh-2, hcp-1,
B0205.1, pcmd-1, pig-1, wee-1.3, patr-1, dpl-1, brc-1, ppm-1.D, F46B6.5, pqe-1, lem-4, gldr-2, athp-1, C08F8.3, mig-5, ari-1.4, brf-1, F59E12.1, dnsn-1, lex-1, pbrm-1, ubr-5, top-2, daf-18, mcd-1,
isw-1, ssup-72, gld-3, pcn-1, rad-54.L2, attf-2, smc-3, citk-1, tim-1, mcm-2, pold-1, eelo-1, mcm-4, npp-5, evl-18, rcor-1, D2030.8, vrk-1, cdc-5L, C50B6.3, gsox-1, dscc-1, orc-1, meg-4, fcd-2,
ccep-97, lag-1, him-1, plk-1, unc-59, T19H12.2, ccr-4, asd-1, rsa-2, rtfo-1, dut-1, trcs-2, wdr-5.1, glp-1, hsr-9, lin-54, F48A11.4, npp-10, hel-1, otub-4, icp-1, set-2, scc-1, gfl-1, kle-2,
sur-2, lsd-1, meg-3, sin-3, ctf-4, set-25, tlk-1, pole-1, rfc-3, ifet-1, capg-2, spat-1, htz-1, sdc-1, aspm-1, bltp-2, citk-2, mbtr-1, nrd-1, lin-53, wapl-1, npp-21, mis-12, mes-4, athp-2
